GO term: fatty acid derivative metabolic process
Species: Xenopus tropicalis
Database: Gene Ontology annotations
Description: The chemical reactions and pathways involving fatty acid derivative.
Identifier: GO:1901568
Synonyms: fatty acid derivative metabolism
Parent terms: is a lipid metabolic process
Child terms with annotated genes: fatty-acyl-CoA metabolic process (16); fatty acid derivative catabolic process (5); fatty acid derivative biosynthetic process (13)
Aspect: biological process
Evidence codes: IEA electronic annotation

Genes annotated directly (1):
- far1 (fatty acyl-CoA reductase 1): acts upstream of or within, IEA

Further genes annotated to more specific terms (21):
elovl7 acsl4 acsl6 elovl1 dbt acsl1 elovl3 hmgcll1 mmut acsl3 lypla2 acsl5 elovl4 oxct1 elovl5 gcdh elovl6 fitm2 ggt5 hmgcl adhfe1
